GO term: positive regulation of transcription initiation by RNA polymerase II
Species: Candida albicans SC5314
Database: Gene Ontology annotations
Description: Any process that increases the rate, frequency or extent of a process involved in starting transcription from an RNA polymerase II promoter.
Identifier: GO:0060261
Synonyms: positive regulation of transcription initiation from RNA polymerase II promoter
Parent terms: is a positive regulation of transcription by RNA polymerase II; is a regulation of transcription initiation by RNA polymerase II; is a positive regulation of DNA-templated transcription initiation
Regulates: positively regulates transcription initiation at RNA polymerase II promoter
Child terms with annotated genes: positive regulation of RNA polymerase II transcription preinitiation complex assembly (1)
Aspect: biological process
Evidence codes: IBA biological aspect of ancestor; IEA electronic annotation

Genes annotated directly (5):
- KIN28: acts upstream of or within, IEA
- MED18 (Med18p): involved in, IBA
- MED16 (Med16p): involved in, IBA
- CAALFM_C400390WA (chromatin-binding transcription coactivator): acts upstream of or within, IEA
- ESS1 (peptidylprolyl isomerase): acts upstream of or within, IEA

Further genes annotated to more specific terms (1):
- RPT4 (proteasome regulatory particle base subunit)
